GO term: subcortical maternal complex
Species: Mus musculus
Database: Gene Ontology annotations
Description: Comprised of at least NLRP5, OOEP, TLE6, and KHDC3/KHDC3L with evidence of additional SCMC-associated proteins that interact with one or multiple members of the core complex.
Identifier: GO:0106333
Parent terms: is a protein-containing complex
Aspect: cellular component
Evidence codes: IBA biological aspect of ancestor; IDA direct assay; IEA electronic annotation; ISO sequence orthology

Genes annotated directly (4):
- Khdc3 (KH domain containing 3, subcortical maternal complex member): part of, IDA PMID:18057100; IDA PMID:28992324; IDA PMID:32413845; IDA PMID:38177687; 1 more
- Nlrp5 (NLR family, pyrin domain containing 5): part of, IDA PMID:18057100; IDA PMID:18804437; IDA PMID:28992324; IDA PMID:31575650; 5 more
- Ooep (oocyte expressed protein): part of, IDA PMID:18804437; IDA PMID:28992324; IDA PMID:31575650; IDA PMID:38177687; 2 more
- Tle6 (transducin-like enhancer of split 6): part of, IDA PMID:18804437; IDA PMID:28992324; IDA PMID:31575650; IDA PMID:38177687; 2 more
